Vir-1 iModulon
Staphylococcus aureus USA300, iModulonDB, dataset staph_precise165

Function: Virulence
Category: functional
Method: independent component analysis of an RNA expression compendium
Expression variance explained: 1.69%

Member genes:
- spA (USA300HOU_RS00580): peptidoglycan-binding protein LysM [Cell wall/membrane/envelope biogenesis]
- sodM (USA300HOU_RS00700): Superoxide dismutase [Mn/Fe] 2 [Inorganic ion transport and metabolism]
- dppA (USA300HOU_RS01220): nickel ABC transporter substrate-binding protein [Amino acid transport and metabolism]
- nuC (USA300HOU_RS04290): thermonuclease [Replication, recombination and repair]
- roT (USA300HOU_RS09355): MarR family transcriptional regulator [Transcription]
- sspP (USA300HOU_RS10365): staphopain A [Post-translational modification, protein turnover, and chaperones]
- yuT (USA300HOU_RS12375): urea transporter [Amino acid transport and metabolism]
- ureA (USA300HOU_RS12380): urease subunit gamma [Amino acid transport and metabolism]
- ureB (USA300HOU_RS12385): urease subunit beta [Amino acid transport and metabolism]
- ureC (USA300HOU_RS12390): urease subunit alpha [Amino acid transport and metabolism]
- ureE (USA300HOU_RS12395): urease accessory protein UreE [Post-translational modification, protein turnover, and chaperones]
- ureF (USA300HOU_RS12400): urease accessory protein UreF [Post-translational modification, protein turnover, and chaperones]
- ureG (USA300HOU_RS12405): urease accessory protein UreG [Nucleotide transport and metabolism]
- ureD (USA300HOU_RS12410): urease accessory protein [Post-translational modification, protein turnover, and chaperones]
- ybeC (USA300HOU_RS13290): amino acid:proton symporter [Amino acid transport and metabolism]
- stpC (USA300HOU_RS13630): lantibiotic ABC transporter ATP-binding protein [Defense mechanisms]
- smpC (USA300HOU_RS13635): ABC transporter permease [Function unknown]
- feoB (USA300HOU_RS13840): ferrous iron transporter B [Inorganic ion transport and metabolism]
- feoA (USA300HOU_RS13845): ferrous iron transporter A [Inorganic ion transport and metabolism]
